negative regulation of meiotic nuclear division (GO:0045835)
Saccharomyces cerevisiae, YeastEnrichr library GO Biological Process 2018

Set type: genes annotated to a Gene Ontology biological process

Genes (13):
SIF2, HOS4, SNF3, DOT1, MEK1, DDC1, RED1, HOS2, FPR3, HOP1, RME1, PCH2, SET3
